Organism: Homo sapiens
Source: Harmonizome dataset DisGeNET Gene-Disease Associations
Set type: disease
Association: gene-disease associations curated from genetic association studies
Measurement: genetic association by data aggregation from genome-wide association and other genetic association studies

Genes (19):
ALB, ANKS6, BAIAP2, CDK5, CUX1, GATA6, HGF, HILPDA, HNF1B, PIP, PKD1, PKD2, PKD2L1, PRKD1, PRL, RAPGEF5, ROBO2, TSC2, TULP3

Set: Cystic Disease
Link: https://www.disgenet.org/browser/0/1/0/C0334054
